microRNA set: ADAM15
Species: Homo sapiens
Database: miEAA, miRTarBase mature

microRNAs (3):
hsa-miR-124-3p hsa-miR-18a-5p hsa-miR-363-3p
